Organism: Homo sapiens
Source: ChEA3 tissue library, ovary
Content: genes co-expressed with the factor in samples of this tissue

Co-expressed genes (300):
OR4E2, ZPBP2, OR5B3, SEPTIN14P19, OR6V1, CEACAMP9, ZSWIM5P1, EFCAB14P1, DPRXP3, OR4A41P, VN1R76P, PBX2P1, OR7E89P, OR7E159P, RP11-395A23.1, RP11-629B11.4, CTD-2014N11.2, RP11-91J3.1, TMEM207, ZNF177, TRAV1-1, RP11-665E10.5, RP11-864G5.1, GCSHP2, OR14J1,
RP11-760D2.13, MKNK2P1, SPATA31D2P, AC004987.9, TMEM196, RPL36AP43, KRT18P51, CLDN18, RP11-30P21.2, CTD-2381F24.1, RP11-64C12.3, ZFRP1, RP11-365D9.1, RP11-688H10.1, XPO6P1, DNAJC8P1, KLHL10, MFSD1P1, MTND5P35, MTCO2P11, RPL23AP25, SRPK2P1, RP11-1082I11.2, SKP1P3, OR7E116P,
TRIM60P18, UBE2V1P6, MED15P6, ARHGAP40, PIGUP1, FTH1P22, H2AZP4, RPL7AP26, RP11-18M17.1, ANKK1, CTD-2158P22.1, SPANXN1, LINC00266-2P, ZNF10, ANKDD1B, RP11-23F23.3, WFDC11, CDC27P1, FABP2, PMS2P4, AC009963.5, MTND1P28, P2RY10, OR4A19P, BCAS2P2,
DPH3P1, AC105342.1, RP11-428G5.7, RP11-69L16.6, TMX2-CTNND1, BTBD10P1, POLE, TRAV8-3, DDX43P1, ATP6V0A4, RP11-369K16.1, METTL14, IL17RE, SYNPR, KCNK4, KRT8P31, ZNF75BP, AE000660.4, VPS54, CD33, MTND5P6, HNRNPA3P11, ZNF831, RP11-503N18.5, RP13-401N8.3,
ITM2BP1, TMA16P2, FAR1P1, GAPDHP71, SH2D4A, STOX1, LRRC39, AC005517.3, HNRNPA1P49, CD300LD, AC090602.2, RPL10AP1, MYT1, SCLY, OR4K7P, OSTCP8, ZNF90P1, ZNF841, MRPS31, PLD4, AC019070.1, KRT37, RP11-382B18.3, SHANK1, SNAPC5,
EBF2, CTD-3018O17.6, RP11-157J24.1, SLC9A8, KRTAP3-1, GUCA1C, RP3-499B10.3, GTF2IRD2P1, C3orf86P, KRT19P2, CFAP91, FAM3A, CSMD2, BRAP, AKAP10, RGS17, MED17, ZNF224, OR2A13P, TMEM255A, AC093106.4, EIF2B1, FPGT-TNNI3K, ARG2, URGCP,
PTH1R, CTD-2313D3.1, ZCWPW1, IMPDH1P6, MTND5P7, HHAT, CASTOR3P, SHISAL1, PGLYRP4, SP3P, RP11-686G8.1, RP4-593M8.1, CCSER1, RP3-425P12.4, HOXC8, ZNF280A, CLEC3A, RBP7, BP-2171C21.6, RP11-146E13.5, AACSP1, YWHAEP7, HYCC1, RP11-309P22.1, ENSAP2,
PRKG1, CCL23, FAM133DP, RP11-288K12.1, RTEL1P1, YWHAQP5, ERCC6L2, CYP2A7, SEC13P1, RP11-553D4.2, GOLGA6L17P, TRPV4, XXBAC-BPG181M17.5, RP11-486B10.4, MROH1, RP11-449H3.1, ABC7-42418200C9.1, DHDDS, KCNN2, GFI1B, CHIAP2, PTTG2, RP11-419C5.2, AK3P5, L3HYPDH,
RP1-102E24.6, ACSF3, SEPTIN7P9, SSX1, AC156455.2, PTPN5, RP11-3K24.1, USP32P1, USP29, AL592183.1, TEX55, SLC7A13, LRRIQ1, AIF1L, CDK10, CYTH3, DRC11L, ZG16, CENPBD1P, CD8B, ACTG1P16, WDR11, SWT1, EYA1, RP11-597D13.7,
EGFEM1P, TCEA1P2, APC, PDE3B, LCT, FHIT, CHTOP, EXO1, CNTNAP4, FXYD7, OR10J8P, MEGF10, NPAS1, PTGES3L, ZNF592, ZNF33BP1, SMAP2, ZNF763, KLRK1, RP11-438L7.3, GPR82, LAPTM4BP1, SCML4, ANKRD18DP, RP13-104F24.1,
GLIPR1L2, ESF1, RRH, PLA2G4C, SHOX2, AC005534.6, SLC25A52, RPL29P25, ATF7IP2, FMC1-LUC7L2, ETNPPL, DGCR6, ZNF84, CHSY3, AKIRIN2, RPL9P3, ANKRD50, RUFY3, RP11-432B6.3, RP11-83J16.1, HTR2C, PRPF6, SYCE2, ANGEL2, POLA1,
ARMC12, PMS2P11, ZNF350, STMN4, PRR16, ZNF605, AC011043.2, AC011841.1, RPN1, RP11-411B6.6, BRAFP1, RIPPLY3, SLC7A15P, SENP6, LRRC34, GLB1L, FOLH1, CD28, ZNF740, KCNAB1, AC006014.8, FLG2, EFCAB3, GABRA4, CACNA1S

Transcription factor: ASCL3 (achaete-scute family bHLH transcription factor 3)
